Gene list: opsonization
Species: Homo sapiens
Database: Harmonizome dataset GO Biological Process Annotations 2015
Description: The process in which a microorganism (or other particulate material) is rendered more susceptible to phagocytosis by coating with an opsonin, a blood serum protein such as a complement component or antibody. (Gene Ontology, GO_0008228)
Link: http://amigo.geneontology.org/amigo/term/GO:0008228
Set type: biological process

Genes (7):
FCN2, SPON2, MBL2, LBP, PTX3, CD47, CRP
